Gene list: Juvenile Psoriatic Arthritis
Species: Homo sapiens
Database: Harmonizome dataset DisGeNET Gene-Disease Associations
Link: https://www.disgenet.org/browser/0/1/0/C3714758
Set type: disease
Association: gene-disease associations curated from genetic association studies
Measurement: genetic association by data aggregation from genome-wide association and other genetic association studies

Genes (136):
CD83 PLAUR ITGA2B C8B SIPA1L1 FOSB SMAD3 NR4A3 FOXP1 CLU GP1BB KLF4 ETV6 AQP9 EGR1 ANKRD9 SIK1 DUSP4 ACRBP CD8B TNF HLA-DRB1 BLTP3B PCYT1B ZFC3H1
TNIK ETNK1 EGF NR4A2 MEX3C MAFF THBS1 TNFRSF10C FOS AKAP19 APOBEC3A ERAP1 PACSIN2 SLC11A1 FAM20A SLC2A3 TFPI CTTN ACP3 AOPEP RBM47 WASF3 UBE3C JMJD1C CXCR2
HBEGF IGF1R CXCR4 DDR1 CTLA4 LPP MTSS1 TCF7L2 GNG11 B4GALT5 MAD1L1 MS4A4A NDEL1 FAXDC2 DDIT3 AREG H2BC8 CREM CD14 PGM5 FOSL2 MSN RHOBTB1 MAPK1 BEND2
JUN TNFAIP8 C9orf72 DUSP1 PLK2 SLC22A16 H2AC8 R3HDM2 RNF103 OLR1 KRAS TTLL5 RERE GMPR MEFV TREML1 BTG1 IL23R HSPA6 STIM1 DAPK1 NRG1 DYSF ALOX12 GADD45A
ZFAND3 ADCY7 FCGR1A LILRA5 PLOD2 STAT3 ELF2 DUSP2 AVL9 FCHSD2 KCNJ15 OSM TNFAIP6 BTG3 ASAP1 MYZAP RASGEF1B CAMSAP1 SH3BGRL2 CMTM2 CXCL1 HERPUD2 PER1 KAT6B IL1RN
UBE2E1 MBL2 MAML2 TUBB2A CALD1 ITGB5 PROS1 TFDP1 WWOX MAP2 STAB1
